MAP3K12
Homo sapiens, Harmonizome dataset PhosphoSitePlus Substrates of Kinases

mitogen-activated protein kinase kinase kinase 12. This gene encodes a member of the serine/threonine protein kinase family. This kinase contains a leucine-zipper domain and is predominately expressed in neuronal cells. The phosphorylation state of this kinase in synaptic terminals was shown to be regulated by membrane depolarization via calcineurin. This kinase forms heterodimers with leucine zipper containing transcription factors, such as cAMP responsive element binding protein (CREB) and MYC, and thus may play a regulatory role in PKA or retinoic acid induced neuronal differentiation. Alternatively spliced transcript variants encoding different proteins have been described.[provided by RefSeq, Jul 2010] (NCBI Entrez Gene Database, 7786)

Link: http://www.ncbi.nlm.nih.gov/gene/7786
Set type: kinase
Association: substrate-kinase associations from low-throughput or high-throughput phosphoproteomics data
Measurement: association by data aggregation

Genes (2):
MAP2K4, MYL12B
